Organism: Bos taurus
Source: Gene Ontology annotations
Aspect: molecular function
Evidence codes: IEA electronic annotation

Genes annotated directly (1):
- FASN (fatty acid synthase): enables, IEA

GO term: [acyl-carrier-protein] S-acetyltransferase activity
Catalysis of the reaction: acetyl-CoA + [acyl-carrier protein] = CoA + acetyl-[acyl-carrier protein].
Identifier: GO:0004313
Synonyms: [acyl-carrier protein] S-acetyltransferase activity; ACP S-acetyltransferase activity
Parent terms: is a S-acetyltransferase activity
